ligand-gated channel activity
Danio rerio, Gene Ontology annotations

Enables the transmembrane transfer of a solute by a channel that opens when a specific ligand has been bound by the channel complex or one of its constituent parts.

Identifier: GO:0022834
Parent terms: is a gated channel activity
Child terms with annotated genes: ligand-gated monoatomic ion channel activity (160); transmitter-gated channel activity (68); monoatomic ion-gated channel activity (17); ATP-gated ion channel activity (7); intracellularly calcium-gated channel activity (6)
Aspect: molecular function
Evidence codes: IPI physical interaction

Genes annotated directly (1):
- grin1b (glutamate ionotropic receptor NMDA type subunit 1b): enables, IPI with RGD:2737 (part of calcium ion transmembrane transport) PMID:32245827

Further genes annotated to more specific terms (159):
kcnmb3 kcnj10b kcnj1a.2 chrna1 si:ch211-251b21.1 grik2 mcoln3a p2rx8 gabrb3 gria4b cngb3.1 grik3 gabrr2b asic4b chrna10b chrna4a tmem63c grin1a ttyh3b grin2ca kcnj14 kcnj3b kcnn4 chrna11 pycr1a
ttyh1 grid2 tmem63bb trpm4a chrnb1l cngk ano2a cngb3.2 kcnj1a.6 ryr1a chrna3 kcnj1a.3 ttyh2l grin3ba gabrg1 cnga1a gabrr2a kcnj15 gria3a chrne kcnj16a tpcn1 kcnn2 asic4a kcnj12a
cnga1b gabra6b gabra3 ano2b grik4 si:ch211-264f5.8 kcnma1a trpm2 trpm5 glra4a grik5 glrba ano10a cngb1a grik1b chrng asic1a ano6 kcnj1a.4 p2rx3a gabrr3b kcnj4 ryr2a gria2a chrnb5a
cnga3b grin2cb gabrd cnga4 gabrb2a glra1 grik6 kcnn1a kcnj2b s100p chrnb4 p2rx3b chrna8 grin2ba gabrb4 chrnb5b chrna9b kcnn1b grin3bb gabra6a htr3a grin2da gabrb2b chrna2b glra4b
kcnn3 gabrb1 gabra2a abcc9 cftr gabrg2 chrnb2 mcoln1a abcc4 gabrz cnga3a itpr1a kcnj1a.1 glra3 gabrr1 kcnj3a gria2b grid1b gabrg3 trpm4b.1 gabra1 grin2bb kcnj12b gria3b mcoln3b
gabra2b chrna9a kcnj20 ryr2b asic1b gabrp pkd2l1 itpr3 cnga2b chrna10a p2rx4a kcnj5 ttyh3a grin2ab grik1a grin3a grin2aa kcnj19a pacc1 kcnj10a ryr1b asic1c gabra5 grid1a itpr2
itpr1b ryr3 asic2 kcnj6 tmem63ba p2rx5 grin2db kcnj9 kcnj19b
